Structure: SM1L.pp
Species: Caenorhabditis elegans
Database: WormBase anatomy annotations
Description: post-embryonic cell of pedigree SM1L.pp
Identifier: WBbt:0007295
Parent terms: is a post-embryonic cell

Genes expressed here (1):
- dig-1 (Mesocentin): WBPaper00028377
